Disease: craniofaciocardiohepatic syndrome
Species: Homo sapiens
Database: Alliance of Genome Resources disease annotations
Description: A syndrome characterized by orofacial clefting, congenital heart disease, tall stature with variable dysmorphic features, gastrointestinal involvement, and developmental delay that has material basis in heterozygous mutation in the AMOTL1 gene on chromosome 11q21.
Identifier: DOID:0070791
Synonyms: CFCHS
Parent terms: is a orofacial cleft; is a autosomal dominant disease; is a congenital heart disease; is a liver disease
Evidence codes: IAGP association of genotype and phenotype

Associated genes (1):
- AMOTL1 (angiomotin like 1): implicated, IAGP
